Organism: Caenorhabditis elegans
Source: WormBase phenotype annotations

Genes whose perturbation gives this phenotype (4):
- gas-1 (putative NADH dehydrogenase): (allele) WBPaper00002037
- gas-2: (allele) WBPaper00002037
- unc-64 (Syntaxin-1A homolog): (allele) WBPaper00004721
- unc-80 (Protein unc-80): (allele) WBPaper00002037

Phenotype: isoflurane hypersensitive
Animals respond to the anesthetic isoflurane at lower concentrations or shorter response times than control animals.
Identifier: WBPhenotype:0001609
Parent terms: is a anesthetic hypersensitive; is a chemical hypersensitive
